Organism: Danio rerio
Source: Gene Ontology annotations
Aspect: molecular function
Evidence codes: IEA electronic annotation

Genes annotated directly (2):
- gpia: enables, IEA
- gpib: enables, IEA

GO term: glucose-6-phosphate isomerase activity
Catalysis of the reaction: alpha-D-glucose 6-phosphate = beta-D-fructose 6-phosphate.
Identifier: GO:0004347
Parent terms: is a intramolecular oxidoreductase activity, interconverting aldoses and ketoses
